carcinoma
Mus musculus, Alliance of Genome Resources disease annotations

A cell type cancer that has material basis in abnormally proliferating cells derives from epithelial cells.

Identifier: DOID:305
Synonyms: anaplastic carcinoma; anaplastic carcinomas; Carcinomas; Carcinomatoses; Carcinomatosis; epithelial cancer
Parent terms: is a cell type cancer; is a Glandular and Epithelial Neoplasms
Child terms with annotated genes: small cell carcinoma (57); salivary gland carcinoma (5); gastrointestinal carcinoma (2); colorectal carcinoma (171); adenoid cystic carcinoma (11); tongue carcinoma (1); prostate carcinoma (119); esophageal carcinoma (152); vulva carcinoma (4); colon carcinoma (82); parathyroid carcinoma (2); head and neck carcinoma (77); squamous cell carcinoma (346); neuroendocrine carcinoma (52); ovary epithelial cancer (88); glottis carcinoma (1); laryngeal carcinoma (31); transitional cell carcinoma (92); endometrial carcinoma (98); cervix carcinoma (46); adenocarcinoma (1082); papillary carcinoma (6); embryonal carcinoma (13); skin carcinoma (28); breast carcinoma (223); bronchus carcinoma (426); lung carcinoma (441); adrenal carcinoma (1); thyroid gland carcinoma (50); ovarian carcinoma (57); bladder carcinoma (7); sarcomatoid carcinoma (2); renal carcinoma (247); mucoepidermoid carcinoma (3); large cell carcinoma (8); bile duct carcinoma (134); pancreatic carcinoma (140); small intestine carcinoma (6); nasal cavity carcinoma (2); gallbladder carcinoma (21); Ehrlich tumor carcinoma (2); stomach carcinoma (87); malignant cystadenoma (11); liver carcinoma (531); in situ carcinoma (142); nasopharynx carcinoma (66)
Further genes annotated only to more specific terms: 1428
Evidence codes: IEA electronic annotation

Associated genes (103):
- Insrr (insulin receptor-related receptor): implicated via orthology, IEA based on InR (Dme)
- Nkap (NFKB activating protein): implicated via orthology, IEA based on Nkap (Dme)
- Dll1 (delta like canonical Notch ligand 1): implicated via orthology, IEA based on Delta (Dme)
- Erbb4 (erb-b2 receptor tyrosine kinase 4): implicated via orthology, IEA based on Egfr (Dme)
- Yap1 (yes-associated protein 1): implicated via orthology, IEA based on yki (Dme)
- Dusp10 (dual specificity phosphatase 10): implicated via orthology, IEA based on puc (Dme)
- Prkci (protein kinase C, iota): implicated via orthology, IEA based on aPKC (Dme)
- Pcdh7 (protocadherin 7): implicated via orthology, IEA based on shg (Dme)
- Ctns (cystinosis, nephropathic): implicated via orthology, IEA based on ERS1 (Sce)
- Sall1 (spalt like transcription factor 1): implicated via orthology, IEA based on salm (Dme), salr (Dme)
- Braf (B-Raf proto-oncogene, serine/threonine kinase): implicated via orthology, IEA based on Raf (Dme)
- Stk11 (serine/threonine kinase 11): implicated via orthology, IEA based on Lkb1 (Dme)
- Pcdh11x (protocadherin 11 X-linked): implicated via orthology, IEA based on shg (Dme)
- Rras (RAS oncogene related): implicated via orthology, IEA based on Ras64B (Dme)
- Mink1 (misshapen-like kinase 1 (zebrafish)): implicated via orthology, IEA based on msn (Dme)
- Rab5b (RAB5B, member RAS oncogene family): implicated via orthology, IEA based on Rab5 (Dme)
- Matk (megakaryocyte-associated tyrosine kinase): implicated via orthology, IEA based on Csk (Dme)
- Mef2c (myocyte enhancer factor 2C): implicated via orthology, IEA based on Mef2 (Dme)
- Egfr (epidermal growth factor receptor): implicated via orthology, IEA based on Egfr (Dme)
- Phc1 (polyhomeotic 1): implicated via orthology, IEA based on ph-d (Dme), ph-p (Dme)
- Scd1 (stearoyl-Coenzyme A desaturase 1): implicated via orthology, IEA based on Scd (Rno)
- Dlg1 (discs large MAGUK scaffold protein 1): implicated via orthology, IEA based on dlg1 (Dme)
- Kdr (kinase insert domain protein receptor): implicated via orthology, IEA based on Pvr (Dme)
- Flt4 (FMS-like tyrosine kinase 4): implicated via orthology, IEA based on Pvr (Dme)
- Rab5a (RAB5A, member RAS oncogene family): implicated via orthology, IEA based on Rab5 (Dme)
- Myc (Myc proto-oncogene, bHLH transcription factor): implicated via orthology, IEA based on Myc (Dme)
- Notch2 (notch 2): implicated via orthology, IEA based on N (Dme)
- Dlg3 (discs large MAGUK scaffold protein 3): implicated via orthology, IEA based on dlg1 (Dme)
- Nras (Nras proto-oncogene, GTPase): implicated via orthology, IEA based on Ras85D (Dme)
- Lats2 (large tumor suppressor 2): implicated via orthology, IEA based on wts (Dme)
- Ube3a (ubiquitin protein ligase E3A): implicated via orthology, IEA based on UBE3A (Hsa)
- Eda (ectodysplasin-A): implicated via orthology, IEA based on egr (Dme)
- Lck (lck proto-oncogene, Src family tyrosine kinase): implicated via orthology, IEA based on Src64B (Dme)
- Csk (c-src tyrosine kinase): implicated via orthology, IEA based on Csk (Dme)
- Alpi (alkaline phosphatase, intestinal): implicated via orthology, IEA based on PHO8 (Sce)
- S1pr2 (sphingosine-1-phosphate receptor 2): implicated via orthology, IEA based on s1pr2 (Dre)
- Akt3 (Akt serine/threonine kinase 3): implicated via orthology, IEA based on Akt (Dme)
- Stk4 (serine/threonine kinase 4): implicated via orthology, IEA based on hpo (Dme)
- Dlg4 (discs large MAGUK scaffold protein 4): implicated via orthology, IEA based on dlg1 (Dme)
- Flt1 (FMS-like tyrosine kinase 1): implicated via orthology, IEA based on Pvr (Dme)
- Llgl2 (LLGL2 scribble cell polarity complex component): implicated via orthology, IEA based on l(2)gl (Dme)
- Notch1 (notch 1): implicated via orthology, IEA based on N (Dme)
- Birc3 (baculoviral IAP repeat-containing 3): implicated via orthology, IEA based on Diap1 (Dme)
- Pcdh20 (protocadherin 20): implicated via orthology, IEA based on shg (Dme)
- Stx12 (syntaxin 12): implicated via orthology, IEA based on Syx7 (Dme)
- Pdgfra (platelet derived growth factor receptor, alpha polypeptide): implicated via orthology, IEA based on Pvr (Dme)
- Socs4 (suppressor of cytokine signaling 4): implicated via orthology, IEA based on Socs36E (Dme)
- Pcdh1 (protocadherin 1): implicated via orthology, IEA based on shg (Dme)
- Hras (Hras proto-oncogene, GTPase): implicated via orthology, IEA based on Ras85D (Dme)
- Ing1 (inhibitor of growth family, member 1): implicated via orthology, IEA based on CG7379 (Dme)
- Tsg101 (tumor susceptibility gene 101): implicated via orthology, IEA based on TSG101 (Dme)
- Nkapl (NFKB activating protein-like): implicated via orthology, IEA based on Nkap (Dme)
- Rpl14 (ribosomal protein L14): implicated via orthology, IEA based on RpL14 (Dme)
- Pcdh9 (protocadherin 9): implicated via orthology, IEA based on shg (Dme)
- Insr (insulin receptor): implicated via orthology, IEA based on InR (Dme)
- Igf1r (insulin-like growth factor I receptor): implicated via orthology, IEA based on InR (Dme)
- Dll4 (delta like canonical Notch ligand 4): implicated via orthology, IEA based on Delta (Dme)
- Llgl1 (LLGL1 scribble cell polarity complex component): implicated via orthology, IEA based on l(2)gl (Dme)
- Akp3 (alkaline phosphatase 3, intestine, not Mn requiring): implicated via orthology, IEA based on PHO8 (Sce)
- Vps25 (vacuolar protein sorting 25): implicated via orthology, IEA based on Vps25 (Dme)
- Tnik (TRAF2 and NCK interacting kinase): implicated via orthology, IEA based on msn (Dme)
- Rras2 (RAS oncogene related 2): implicated via orthology, IEA based on Ras64B (Dme)
- Irak3 (interleukin-1 receptor-associated kinase 3): implicated via orthology, IEA based on IRAK3 (Hsa)
- Map4k4 (mitogen-activated protein kinase kinase kinase kinase 4): implicated via orthology, IEA based on msn (Dme)
- Akt2 (Akt serine/threonine kinase 2): implicated via orthology, IEA based on Akt (Dme)
- Fat4 (FAT atypical cadherin 4): implicated via orthology, IEA based on ft (Dme)
- Kras (Kras proto-oncogene, GTPase): implicated via orthology, IEA based on Ras85D (Dme)
- Xiap (X-linked inhibitor of apoptosis): implicated via orthology, IEA based on Diap1 (Dme)
- Akt1 (Akt serine/threonine kinase 1): implicated via orthology, IEA based on Akt (Dme)
- Socs5 (suppressor of cytokine signaling 5): implicated via orthology, IEA based on Socs36E (Dme)
- Sall3 (spalt like transcription factor 3): implicated via orthology, IEA based on salm (Dme)
- Snai2 (snail family zinc finger 2): implicated via orthology, IEA based on sna (Dme)
- Slc30a7 (solute carrier family 30 (zinc transporter), member 7): implicated via orthology, IEA based on ZnT86D (Dme)
- Stx7 (syntaxin 7): implicated via orthology, IEA based on Syx7 (Dme)
- Notch3 (notch 3): implicated via orthology, IEA based on N (Dme)
- Mef2a (myocyte enhancer factor 2A): implicated via orthology, IEA based on Mef2 (Dme)
- Mef2b (myocyte enhancer factor 2B): implicated via orthology, IEA based on Mef2 (Dme)
- Araf (Araf proto-oncogene, serine/threonine kinase): implicated via orthology, IEA based on Raf (Dme)
- Wwtr1 (WW domain containing transcription regulator 1): implicated via orthology, IEA based on yki (Dme)
- Jup (junction plakoglobin): implicated via orthology, IEA based on arm (Dme)
- Stk3 (serine/threonine kinase 3): implicated via orthology, IEA based on hpo (Dme)
- Erbb2 (erb-b2 receptor tyrosine kinase 2): implicated via orthology, IEA based on Egfr (Dme)
- Mycs (myc-like oncogene, s-myc protein): implicated via orthology, IEA based on Myc (Dme)
- Ctnnb1 (catenin beta 1): implicated via orthology, IEA based on arm (Dme)
- Alppl2 (alkaline phosphatase, placental-like 2): implicated via orthology, IEA based on PHO8 (Sce)
- Alpl (alkaline phosphatase, liver/bone/kidney): implicated via orthology, IEA based on PHO8 (Sce)
- Erbb3 (erb-b2 receptor tyrosine kinase 3): implicated via orthology, IEA based on Egfr (Dme)
- Phc3 (polyhomeotic 3): implicated via orthology, IEA based on ph-d (Dme), ph-p (Dme)
- Phc2 (polyhomeotic 2): implicated via orthology, IEA based on ph-d (Dme), ph-p (Dme)
- Lats1 (large tumor suppressor): implicated via orthology, IEA based on wts (Dme)
- Sall2 (spalt like transcription factor 2): implicated via orthology, IEA based on salr (Dme)
- Mycn (Mycn proto-oncogene, bHLH transcription factor): implicated via orthology, IEA based on Myc (Dme)
- Birc2 (baculoviral IAP repeat-containing 2): implicated via orthology, IEA based on Diap1 (Dme)
- Mef2d (myocyte enhancer factor 2D): implicated via orthology, IEA based on Mef2 (Dme)
- Hpgd (hydroxyprostaglandin dehydrogenase 15 (NAD)): implicated via orthology, IEA based on Hpgd (Rno)
- Rab5c (RAB5C, member RAS oncogene family): implicated via orthology, IEA based on Rab5 (Dme)
- Dlg2 (discs large MAGUK scaffold protein 2): implicated via orthology, IEA based on dlg1 (Dme)
- Map2k7 (mitogen-activated protein kinase kinase 7): implicated via orthology, IEA based on hep (Dme)
- Raf1 (Raf1 proto-oncogene, serine/threonine kinase): implicated via orthology, IEA based on Raf (Dme)
- Scrib (scribbled planar cell polarity): implicated via orthology, IEA based on scrib (Dme)
- Sall4 (spalt like transcription factor 4): implicated via orthology, IEA based on SALL4 (Hsa), salm (Dme), salr (Dme)
- Ing2 (inhibitor of growth family, member 2): implicated via orthology, IEA based on CG7379 (Dme)
- Prkcz (protein kinase C, zeta): implicated via orthology, IEA based on Prkcz (Rno), aPKC (Dme)
